Phenotype: antennal segment 3 sense organ
Species: Drosophila melanogaster
Database: FlyBase phenotype annotations (phenotypic class, or the anatomical structure affected)
Description: Any sense organ (FBbt:00005155) that is part of some third segment of antenna (FBbt:00004515).
Identifier: FBbt:00004172
Parent terms: is a adult antennal sense organ; part of third segment of antenna
Child terms with annotated genes: trichoid sensillum of antennal segment 3 (12); basiconic sensillum of antennal segment 3 (12); coeloconic sensillum of antennal segment 3 (7); sacculus (2); intermediate sensillum of antennal segment 3 (4); chamber I of sacculus (1); sensillum of sacculus (1)

Genes whose perturbation gives this phenotype (3):
- ana3 (anastral spindle 3): ana3<SH0558> PMID:19948479
- rst (roughest): rst<6> PMID:10552299
- sbb (scribbler): sbb<6> (somatic clone) PMID:16624911

Further genes annotated to more specific terms (20):
amos Amt ato ham Ir8a Kap3 Klp64D Klp68D lush lz N Or67d Or83c Orco Osi23 pdm3 rn shi slo Snmp1
